Organism: Rattus norvegicus
Source: Gene Ontology annotations
Aspect: molecular function
Evidence codes: ISO sequence orthology

Genes annotated directly (1):
- Slc43a2 (solute carrier family 43 member 2): enables, ISO

GO term: L-methionine transmembrane transporter activity
Enables the transfer of L-methionine from one side of a membrane to the other. L-methionine is 2-amino-4-(methylthio)butanoic acid.
Identifier: GO:0015191
Parent terms: is a L-amino acid transmembrane transporter activity; is a methionine transmembrane transporter activity
